Organism: Danio rerio
Source: Gene Ontology annotations
Aspect: biological process
Evidence codes: IBA biological aspect of ancestor; IMP mutant phenotype

Genes annotated directly (2):
- gale (UDP-galactose-4-epimerase): involved in, IBA
- galt (galactose-1-phosphate uridylyltransferase): acts upstream of or within, IMP PMID:28913702

GO term: beta-D-galactose catabolic process via UDP-galactose, Leloir pathway
The chemical reactions and pathways resulting in the breakdown of beta-D-galactose, via the intermediate UDP-galactose.
Identifier: GO:0033499
Synonyms: galactose breakdown via UDP-galactose; galactose catabolism via UDP-galactose; galactose degradation via UDP-galactose; Leloir Pathway
Parent terms: is a galactose catabolic process; is a organophosphate metabolic process; is a carbohydrate derivative metabolic process
